EO 1428
Homo sapiens, Probes & Drugs

Targets (4):
- MAPK11 (mitogen-activated protein kinase 11): biochemical pActivity 7.77
- MAPK12 (mitogen-activated protein kinase 12): biochemical pActivity 7.77
- MAPK13 (mitogen-activated protein kinase 13): biochemical pActivity 7.77
- MAPK14 (mitogen-activated protein kinase 14): biochemical pActivity 7.77
